# negative regulation of ossification

Organism: Homo sapiens
Source: Harmonizome dataset GO Biological Process Annotations 2025
Set type: biological process
Association: gene-biological process associations from curated gene annotations
Measurement: association by literature curation

Any process that stops, prevents, or reduces the frequency, rate or extent of bone formation. (Gene Ontology, GO_0030279)

Genes (31):
CCR1 SFRP1 SMAD2 STATH GREM1 SMAD3 CORIN MEF2C CHSY1 RBPJ BCOR SOX9 CCL3 ENPP1 ACVR2B SOST DKK1 ECM1 TRPM4 SMAD6 NOTCH1 GDF10 SRGN BMP3 AHSG
MDK TMEM53 FGF23 ACVR1B PTK2B KREMEN2

Link: http://amigo.geneontology.org/amigo/term/GO:0030279
